Organism: Macaca mulatta
Source: Gene Ontology annotations
Aspect: molecular function
Evidence codes: IBA biological aspect of ancestor; IEA electronic annotation

Genes annotated directly (4):
- RCAN3 (RCAN family member 3): enables, IEA
- TNNC1: enables, IEA
- TNNT2: enables, IBA; IEA
- TNNT3: enables, IBA; IEA

GO term: troponin I binding
Binding to troponin I, the inhibitory subunit of the troponin complex.
Identifier: GO:0031013
Parent terms: is a cytoskeletal protein binding
